# Human gammaherpesvirus 4 envelope glycoprotein gp350 (gene: BLLF1)

Organism: Homo sapiens
Source: Enrichr library Virus-Host PPI P-HIPSTer 2020
Set type: human proteins that interact, or are predicted to interact, with a virus or viral protein
Resource: http://phipster.org/

Genes (19):
GRB2 YWHAE YWHAQ FN1 YWHAG VCAM1 YWHAB STAT3 ATM SFN CD8A STAT1 BRCA1 YWHAZ SRC ESR1 LILRB1 LYN YWHAH
